# Dermatitis

Organism: Homo sapiens
Source: Harmonizome dataset DISEASES Curated Gene-Disease Association Evidence Scores 2025
Set type: disease
Association: gene-disease associations by integrating evidence from manual literature curation
Measurement: association by literature curation

A skin disease characterized by itchy, erythematous, vesicular, weeping and crusting patches of skin. (Human Disease Ontology, DOID_2723)

Genes (19):
CARD11 FLG ATP2C1 KLHL24 CD151 LAMC2 PLEC COL7A1 EXPH5 ITGA3 KRT14 KRT5 COL17A1 DSP DST ITGB4 LAMB3 ITGA6 LAMA3
